ZNF705D (zinc finger protein 705D)
Homo sapiens, ChEA3 tissue library, adipose

Content: genes co-expressed with the factor in samples of this tissue

Co-expressed genes (300):
DEFB103B DEFB103A PVALEF DEFB108C CSN1S1 KLHDC7A CTD-2290P7.1 RBP4 S100A1 CIMIP2B MYEOV CHCHD10 ALDOC OR2T32P ZNF705B REEP6 SEL1L2 HORMAD2 SAA2 PABPC1P6 OCEL1 GPX1 NDUFA3 RP11-351I21.7 KRTAP2-4
VN2R9P CYP3A4 KRTAP4-5 KRTAP9-3 AMY1C KRTAP4-12 ZNF385A PNPLA4 OR51C1 KRTAP9-4 PGCKA1 MC3R POLN KRTAP19-5 SGK2 DCAF4L2 KRTAP9-9 MECR OR6C69P KRTAP8-1 KRTAP1-3 SPRR4 OR1L6 AC037482.2 KRTAP17-1
KRTAP4-4 KRTAP19-1 RP11-211N8.6 KRTAP4-8 EXOGP1 KRTAP4-2 S100A7 DEFB132 AK2 KRTAP3-3 PGLYRP4 KRTAP4-6 TMEM139 SLC29A4 KRTAP10-4 KRTAP4-1 KRTAP5-3 NDUFS8 ACNATP HIGD2A KRTAP9-2 RP1-212G6.4 POLR2L RFPL4B POMC
CICP8 NMB XXBAC-BPG34I8.3 KRTAP2-2 NDUFS6 KRTAP11-1 RP11-84O12.2 DUOXA2 URAD OR8Q1P TTYH1 NDUFA7 RPS12P27 GCHFR DECR2 CFAP221 ECH1 RP11-332P22.2 KRTAP9-8 SPAG11A TMEM160 KRTAP4-9 VN1R21P ATP12A OAF
UBTFL7 ABCC6 MMP24OS OR52A1 RNASEK C1orf56 ZNF541 CTSLP4 ATP5PF ACOT4 DLEC1 KRTAP4-11 ATP5F1D OR9G3P ATP8A2P1 PRDX2 CWH43 KRTAP3-1 QDPR CACNG3 PYGM SPRR1B NDUFB7 COX6B1 AGXT
COX7A1 GPR119 KRTAP19-3 GSTK1 VN1R53P MICOS13 ZBED11 AC006033.22 RP11-598O8.1 MESP1 ATP6V0E2 XRCC6P1 SAA2-SAA4 MTND1P28 KRTAP10-1 CTA-242H14.1 UNC119 FRG2HP RARRES2 KRTDAP COX5A NDUFB10 OXT POLR2I DHRS11
GATA3 CALML5 NDUFA6 ANGPTL8 FEZF1 MROH2A FCN2 SH3BGR RMDN3 ROPN1B CST3 MTND1P2 OR10N1P KLF14 GJB3 NDUFA8 UQCR10 DYNLRB1 DNPH1 CABYRP1 STATH PLPP1 GLYAT MTND5P3 NDUFAF3
RHOXF1 MSRB2 KRTAP2-1 HOXC12 VN1R31P MARCHF2 RPLP2 MTCO3P10 OR5B19P KRTAP3-2 RP3-423B22.5 HSPB2-C11orf52 AC130360.7 COX6A1 SAA1 UQCR11 AURKAIP1 CST6 CARD18 AGPAT2 MRPS15 RPS3AP50 TLE2 LRMDA ACTR3C
COQ6 PEBP1P1 RBPMS2 ATP5MG UQCC5 PAM16 GYS2 CKB SDSL NME4 MRPL12 SPAG11B MRPL34 ECHS1 AVP COX17 ACOT13 ABCC6P1 RP11-56P9.5 AC023128.2 PRR5 DDT KRT223P THRSP OR10Q2P
KRTAP16-1 DYNLL1 COX8A OR7E7P TAF10 KRTAP4-7 NDUFB2 AKR7A2 OR51J1 KRTAP4-3 KLHL31 OSCP1 ASPG COX6C KAAG1 S100A7A KRT83 HSPE1 TESK1 HINT2 NDUFB8 NDUFA12 NDUFC1 FAT2 POLR2J
MYOC CUBNP1 NTRK3 ZNF804B CISD3 FFAR4 OR2W2P HSPA12A POLR2F AP000641.1 CYSTM1 USP17L16P FBXO6 SPINK5 TRAPPC5 CDKN2C USE1 CYB5R3 ESRRG DGAT1 DPM3 AGPAT3 SLC9A3P2 METTL26 MTHFD2P4
RPS24P14 FAM174C GPX4 ACAT1 KIF25 OR2V1 G0S2 GJB6 HCRT NDUFB3 PAGE5 HNRNPCP9 LY6G6C TMEM11 CHADL TUBA8 TYSND1 NDUFA2 RP11-362I1.2 FAM90A25P TRIM29 PLA2G4A TMPRSS11E CSTB OR51Q1
